Relations of Homo sapiens APOF in curated interaction databases, through Pathway Commons

APOF interacts with APOA1 (BioGRID/HPRD) [PMID 6816269]; APOA2 (BioGRID/HPRD) [PMID 6816269]; GALNT4 (IntAct/BioGRID) [PMID 26186194, 28514442, 33961781]; GAPDHS (BioGRID) [PMID 33961781].